Organism: Mus musculus
Source: Gene Ontology annotations
Aspect: biological process
Evidence codes: IBA biological aspect of ancestor; IDA direct assay; IEA electronic annotation; IMP mutant phenotype; ISO sequence orthology; ISS sequence or structural similarity

Genes annotated directly (5):
- Elovl2 (ELOVL fatty acid elongase 2): involved in, IDA PMID:12371743; IMP PMID:21106902; IEA; IBA; 1 more
- Elovl3 (ELOVL fatty acid elongase 3): involved in, IMP PMID:14581464; IEA; IBA; ISO
- Elovl6 (ELOVL fatty acid elongase 6): involved in, IEA; IBA
- Hacd1 (3-hydroxyacyl-CoA dehydratase 1): involved in, ISS; IBA; ISO
- Tecrl (trans-2,3-enoyl-CoA reductase-like): involved in, IBA

Genes annotated directly: involved in, IEA; ISS; IBA; ISO (4):
Elovl1, Elovl4, Elovl5, Elovl7

Genes annotated directly: involved in, ISS; IBA; IEA; ISO (4):
Hacd2 Hacd3 Hacd4 Tecr

GO term: very long-chain fatty acid biosynthetic process
The chemical reactions and pathways resulting in the formation of a very long-chain fatty acid. A very long-chain fatty acid has an aliphatic tail containing more than 22 carbons.
Identifier: GO:0042761
Synonyms: very-long-chain fatty acid anabolism; very-long-chain fatty acid biosynthesis; very-long-chain fatty acid biosynthetic process; very-long-chain fatty acid formation; very-long-chain fatty acid synthesis
Parent terms: is a very long-chain fatty acid metabolic process; is a fatty acid biosynthetic process
